# PMC8908935-aging-14-203905-s002.xlsx-GSE26712 UP-Supplementary Table 1 The Upregulated Genes And Downregulated Genes In The Two GEO Datasets

Organism: Homo sapiens
Source: Enrichr library Rummagene signatures
Set type: gene sets mined from supplementary tables of open-access papers
Resource: https://rummagene.com/

Labelled up (75):
ATP2A2 ATP5PD BCAM BCL2L2 CALR CD24 CDC20 CKS2 CLDN3 CLDN4 COL1A1 COL6A2 COX7B CP CRABP2 DEFB1 ELF3 ENO1 FOLR1 FXYD3 GRINA GSTP1 H1-2 H2AC18 H2AC19
H2AX HMGA1 HSPG2 IFI27 IFI27L1 IFI27L2 IGFBP2 INAVA ISG15 JUNB KDELR1 KLK6 KLK8 LCN2 LSM4 LYPD1 MDK MECOM MMP11 MMP7 MUC1 NOTCH3 NT5DC2 PEA15 PFN1
PKM PPDPF PRMT1 PRSS8 RHOB RPL37A RPL37AP8 RPS7 S100A11 S100A13 S100A2 S100A6 SCGB2A1 SCGB2A2 SLC39A4 SLC52A1 SLC52A2 SOX17 SOX9 TAGLN UBE2C UQCRQ WFDC2 YWHAE ZNF593

Study: PMC8908935, GSE26712
